# pronucleus centrosomes defective early emb WBPhenotype:0001151

Organism: Caenorhabditis elegans
Source: WormEnrichr library Phenotypes WormBase 2018
Set type: genes associated with a phenotype

Genes (23):
- gpr-2 (G-protein regulator 2)
- ran-2 (Ran GTPase-activating protein 2)
- npp-8 (Nucleoporin Nup133/Nup155-like C-terminal domain-containing protein;Nucleoporin Nup133/Nup155-like N-terminal domain-containing protein;Nucleoporin_N domain-containing protein)
- cpg-2 (Chondroitin proteoglycan-2)
- dhc-1 (Dynein heavy chain, cytoplasmic)
- cpg-1 (Chondroitin proteoglycan 1)
- imb-1 (Importin N-terminal domain-containing protein)
- dnc-1 (Dynactin subunit 1;Dynein associated protein domain-containing protein)
- lin-5 (Spindle apparatus protein lin-5)
- chs-1 (Chitin synthase chs-1)
- ran-1 (GTP-binding nuclear protein ran-1)
- such-1 (Suppressor of spindle checkpoint defect 1)
- gna-2 (glucosamine-phosphate N-acetyltransferase)
- dli-1 (Dynein light intermediate chain)
- klp-10 (pseudo)
- npp-9 (Nuclear Pore complex Protein)
- gpr-1 (G-protein regulator 1)
- klp-18 (Kinesin motor domain-containing protein)
- emb-8 (NADPH--cytochrome P450 reductase)
- dnc-2 (putative dynactin subunit 2)
- ran-3 (Regulator of chromosome condensation)
- rfc-3 (Replication factor C subunit 3)
- ify-1 (Securin-like protein)
